Organism: Canis lupus familiaris
Source: Gene Ontology annotations
Aspect: molecular function
Evidence codes: IEA electronic annotation

Genes annotated directly (1):
- DOT1L (DOT1 like histone lysine methyltransferase): enables, IEA

GO term: histone H3K79 trimethyltransferase activity
Catalysis of the reaction: L-lysyl79-[histone H3] + 3 S-adenosyl-L-methionine = 3 H+ + N6,N6,N6-trimethyl-L-lysyl79-[histone H3] + 3 S-adenosyl-L-homocysteine. This reaction is the successive addition of up to three methyl group to the lysine residue at position 79 of the histone H3 protein, producing H3K79me3.
Identifier: GO:0140956
Synonyms: histone H3K79 trimethylase activity; histone lysine N-trimethyltransferase activity (H3-K79 specific); histone trimethylase activity (H3-K79 specific); histone trimethyltransferase activity (H3-K79 specific); histone-H3K79 trimethyltransferase activity
Parent terms: is a histone H3K79 methyltransferase activity
